Organism: Saccharomyces cerevisiae
Source: YeastEnrichr library GO Biological Process 2018
Set type: genes annotated to a Gene Ontology biological process

Genes (13):
- GCN2 (serine/threonine-protein kinase GCN2)
- GCN3 (translation initiation factor eIF2B subunit alpha)
- GCN4 (amino acid starvation-responsive transcription factor GCN4)
- GIR2 (Gir2p)
- MIG1 (transcription factor MIG1)
- MIG2 (Mig2p)
- NPR2 (nitrogen permease regulating protein NPR2)
- NPR3 (Npr3p)
- OPY2 (Opy2p)
- RBG1 (GTP-binding protein RBG1)
- RBG2 (Rbg2p)
- SNF1 (AMP-activated serine/threonine-protein kinase catalytic subunit SNF1)
- YAP7 (Yap7p)

Gene set: positive regulation of response to nutrient levels (GO:0032109)
